Organism: Homo sapiens
Source: ChEA3 tissue library, all tissues
Content: genes co-expressed with the factor in samples of this tissue

Co-expressed genes (300):
GGTLC2, RP11-356C4.6, KRT8P35, GGTLC3, GGTLC1, SCN10A, AC018638.1, KRT8P48, SUMO2P6, L3MBTL2, RP3-352A20.1, KRT8P20, REXO1L12P, MED28P8, ART1, CTRC, PDCL3P6, USP17L9P, CTD-2616J11.11, CEP104, HNRNPA3P1, RP11-510I6.2, TRIM43CP, ANKRD20A1, IRAK1BP1,
RP11-54D18.2, AC005822.1, KRT8P31, BHLHA15, RP1-302G2.5, GGT1, DZIP1, RP11-925D8.3, CHCHD10, RP13-254B10.1, FAM167B, PAICSP6, HTR3E, BMPR1AP2, GABRR2, CDC37P1, RP13-395E19.2, FZD9, RP11-94D20.1, HINT3, RP3-469D22.1, APOL5, RP3-417G15.1, RPL27, TYRO3P,
RP11-392O18.2, GAPDHP1, ZNF225, DNAH10, RP11-566K19.8, TWF1P1, PTBP1P, RP11-754I20.3, TRIP6, NCLN, RP11-80I15.1, RP11-166B14.1, PRPF19, RPL14P1, HSD17B3, SYDE1, HMX1, TRHDE, GOLGA8T, TUBBP2, RPL7AP8, NKX2-4, RP11-212D19.5, PABPC1P7, TBX1,
TMEM250, RP11-225N10.3, RPS24P7, SENP3, ZNF728, CHPT1, NPM1P11, RPL18A, KRT8P29, S100A1, RP11-864I4.1, RP11-428P16.2, GUCY2GP, RP11-1217F2.9, RP11-320A16.1, DDX54, H2AX, DCXR, POU3F4, NKX2-5, PHLDA3, RYKP1, CSNK1A1L, MRPS12, DASS-23B5.1,
PMS2P11, TOMM40, CRTAP, NAA10, KRT12, AC096579.13, MEA1, HOXC5, TSPEAR, UBAP2, GYS1, CDKN2A, TESK1, ADRA2C, SHOC1, CTDNEP1, AC007325.3, AC023491.1, TMEM161A, ZNF402P, CATSPER3, DUX4L9, RP11-536P16.5, NAXE, RP11-748H22.1,
RSPH6A, PRMT7, PPP1R35, SRM, NAGLU, B4GALT2, HES5, SLC25A10, PRPS1P2, ALG1L6P, CTAG2, HOXC4, RPL18AP2, NME2, IRAK1, RBM42, IRX6, SPDL1, RP11-668G10.2, CCHCR1, RPS24P16, LRRC61, CTD-2554C21.1, SAMD11, HOXC10,
RP11-188I24.1, RPS26, CSPG4, HMGB1P21, RP11-277I20.2, MELK, TWIST2, HNRNPABP1, MRGPRF, POC1B-GALNT4, GNPTAB, TMCO5A, ZNF215, DBIL5P, E2F3P1, AKT1S1, ISM1, HNRNPA1P59, RP11-497H16.8, RPS9, ZNF787, MT-ND3, HOXD13, HNRNPA1P58, BOD1,
MRPS16, PKMYT1, REDIC1, ABCB10P3, WNT6, SCARF2, HSPA1A, E2F1, RANBP1, HOXD11, RP11-421N8.1, FAM110D, ME2P1, CDT1, REXO4, ADCK2, ZNF703, ZNF137P, KDELR1, PRRX2, ZNF503, RP11-10O17.1, RCN3, TOMM7, AC006946.12,
PSENEN, CENPB, TUBBP5, ATAD3A, PRC1, RP11-289I10.2, PTDSS2, MELTF, KRT8P32, SLC25A1, ARSB, PCOLCE2, GATD3, CCNL1, TMEM256, LMF2, MBD3, NPM3, MROH3P, UBL4A, ST6GALNAC4, ENTR1, APH1A, HSPB1P1, GIPC1,
HSPBP1, BACE2, UBTD1, SLC19A4P, RAB5C, FBLN2, MTX1, SOX10, CCDC85B, TMEM201, PRCC, PDSS1P1, ZNF598, RP11-248E9.7, DPH2, ICMT, PKN3, MYPOP, CDK2, RPL18, FAM89A, TNFRSF12A, ADRM1, PLOD3, MTND5P9,
CIDEC, PPM1F, PES1, THAP12P8, MTND5P14, ZMYND19, GLMP, RPL22, TEAD4, SHMT2, RRP36, EZHIP, TMEM185B, EIF4E1B, YPEL1, PROS2P, HSF2BP, ALG1L15P, PAGE1, RP11-196G11.1, HSPA1B, SLC38A6, INO80E, AGPAT2, PACSIN3,
ABCD1, PCDHGA12, BRDT, TUBB8P4, RBMXL2, SIGMAR1, FOXD1, HOXC13, PRR14, PRR7, MTND4P16, MRPL12, AC004967.7, DCLRE1B, CCL26, RPL17, ECM1, MYO1C, PTGES2, TDRD15, LEP, EDF1, TUBB4B, GNGT1, CAPNS1

Transcription factor: KLF14 (KLF transcription factor 14)
